Organism: Mus musculus
Source: miEAA, miRTarBase mature

microRNAs (1):
mmu-miR-133a-5p

microRNA set: Rbpj
